Organism: Mus musculus
Source: miEAA, GO Annotations indirect mature

microRNAs (38):
mmu-miR-1187, mmu-miR-10a-5p, mmu-miR-466d-5p, mmu-miR-290a-5p, mmu-miR-669f-3p, mmu-miR-3064-5p, mmu-miR-466l-5p, mmu-miR-466k, mmu-miR-3082-5p, mmu-miR-691, mmu-miR-1192, mmu-miR-339-5p, mmu-miR-292a-5p, mmu-miR-759, mmu-miR-186-5p, mmu-miR-298-5p, mmu-miR-212-5p, mmu-miR-466p-5p, mmu-miR-381-3p, mmu-miR-338-3p, mmu-miR-3085-3p, mmu-miR-466a-5p, mmu-miR-188-3p, mmu-miR-155-5p, mmu-miR-706,
mmu-miR-466i-5p, mmu-miR-466e-5p, mmu-miR-5135, mmu-miR-495-3p, mmu-miR-139-5p, mmu-miR-3057-3p, mmu-miR-10b-5p, mmu-miR-5113, mmu-miR-5110, mmu-miR-703, mmu-miR-539-3p, mmu-miR-709, mmu-miR-3103-3p

microRNA set: transcription factor TFIIK complex (GO:0070985)
